Organism: Drosophila melanogaster
Source: FlyEnrichr library GO Biological Process 2018
Set type: genes annotated to a Gene Ontology biological process

Genes (140):
- Aatf (Apoptosis antagonizing transcription factor)
- Abi (Abelson interacting protein)
- abo (abnormal oocyte)
- Akt (Akt kinase)
- arm (armadillo)
- arx (asterix)
- ash1 (absent, small, or homeotic discs 1)
- asp (abnormal spindle)
- Atg7 (Autophagy-related 7)
- aub (aubergine)
- Axn (Axin)
- bam (bag of marbles)
- bcd (bicoid)
- BEAF-32 (Boundary element-associated factor of 32kD)
- bel (belle)
- BicC (Bicaudal C)
- BicD (Bicaudal D)
- br (broad)
- brat (brain tumor)
- brm (brahma)
- brn (brainiac)
- bru1 (bruno 1)
- Bruce (BIR repeat containing ubiquitin-conjugating enzyme)
- Btk (Bruton tyrosine kinase)
- cact (cactus)
- capt (capulet)
- capu (cappuccino)
- chb (chromosome bows)
- ci (cubitus interruptus)
- CSN5 (COP9 signalosome subunit 5)
- CSN8 (COP9 signalosome subunit 8)
- ct (cut)
- ctp (cut up)
- cuff (cutoff)
- cup (cup)
- da (daughterless)
- Dcp-1 (Death caspase-1)
- DCTN2-p50 (Dynactin 2, p50 subunit)
- del (deadlock)
- Dhc64C (Dynein heavy chain 64C)
- Delta (delta)
- Doa (Darkener of apricot)
- Dp (DP transcription factor)
- Egfr (Epidermal growth factor receptor)
- egg (eggless)
- egl (egalitarian)
- Eip75B (Ecdysone-induced protein 75B)
- enc (encore)
- fng (fringe)
- fs(1)K10 (female sterile (1) K10)
- fs(1)Yb (female sterile (1) Yb)
- GatA (Glutamyl-tRNA amidotransferase, subunit A)
- Gmd (GDP-mannose 4,6-dehydratase)
- goe (gone early)
- hop (hopscotch)
- Hrb98DE (Heterogeneous nuclear ribonucleoprotein at 98DE)
- Hsp83 (Heat shock protein 83)
- hts (hu li tai shao)
- jar (jaguar)
- kek1 (kekkon 1)
- kel (kelch)
- kug (kugelei)
- kuz (kuzbanian)
- Lis-1 (Lissencephaly-1)
- lqfR (liquid facets-Related)
- mei-W68 (meiotic W68)
- mip120 (Myb-interacting protein 120)
- mira (miranda)
- mod(mdg4) (modifier of mdg4)
- msps (mini spindles)
- N (Notch)
- Nacalpha (Nascent polypeptide associated complex protein alpha subunit)
- nanos (nanos)
- Nprl2 (Nitrogen permease regulator-like 2)
- Nprl3 (Nitrogen permease regulator-like 3)
- Nup154 (Nucleoporin 154kD)
- Nup44A (Nucleoporin at 44A)
- okr (okra)
- orb (oo18 RNA-binding protein)
- osk (oskar)
- Ote (Otefin)
- p53 (p53)
- park (parkin)
- Past1 (Putative Achaete Scute Target 1)
- Pcyt1 (Phosphocholine cytidylyltransferase 1)
- Pdk1 (Phosphoinositide-dependent kinase 1)
- PDZ-GEF (PDZ domain-containing guanine nucleotide exchange factor)
- pea (peanuts)
- Pi3K92E (Phosphatidylinositol 3-kinase 92E)
- Pi4KIIIalpha (Phosphatidylinositol 4-kinase III alpha)
- piwi (P-element induced wimpy testis)
- Pp1-87B (Protein phosphatase 1 at 87B)
- ppan (peter pan)
- ptc (patched)
- pum (pumilio)
- qm (quemao)
- Rab5 (Rab5)
- Rack1 (Receptor of activated protein kinase C 1)
- Rbfox1 (RNA-binding Fox protein 1)
- Rbp9 (RNA-binding protein 9)
- RecQ4 (RecQ4 helicase)
- retn (retained)
- rtet (tetracycline resistance)
- S (Star)
- S6k (Ribosomal protein S6 kinase)
- sax (saxophone)
- sesB (stress-sensitive B)
- Sfmbt (Scm-related gene containing four mbt domains)
- sgg (shaggy)
- shg (shotgun)
- shu (shutdown)
- sima (similar)
- SmD3 (Small ribonucleoprotein particle protein SmD3)
- snRNP-U1-70K (small ribonucleoprotein particle U1 subunit 70K)
- SP (Sex Peptide)
- spin (spinster)
- spir (spire)
- Src64B (Src oncogene at 64B)
- stau (staufen)
- stl (stall)
- stumps (stumps)
- Su(var)3-3 (Suppressor of variegation 3-3)
- Su(var)3-9 (Suppressor of variegation 3-9)
- Sxl (Sex lethal)
- tgo (tango)
- tho2 (tho2)
- Tm1 (Tropomyosin 1)
- Tsc1 (Tsc1)
- twin (twin)
- upd3 (unpaired 3)
- Vm26Aa (Vitelline membrane 26Aa)
- vnc (variable nurse cells)
- vret (vreteno)
- wash (washout)
- wisp (wispy)
- wuho (wuho)
- yl (yolkless)
- yps (ypsilon schachtel)
- Zfrp8 (Zinc finger protein RP-8)
- zuc (zucchini)

Gene list: female gamete generation (GO:0007292)
